Organism: Danio rerio
Source: FishEnrichr library GO Biological Process 2018
Set type: genes annotated to a Gene Ontology biological process

Genes (20):
tbc1d30, rabgap1, thy1, LOC100002392, ccl19a, chn1, si:dkey-191g9, si:dkeyp-19e1, ccl19b, ccl20a, ccl20b, cxcl32b, sgsm3, sec13, xcl32a, sgsm2, usp6nl, scrib, si:dkey-238d18, ccl32a

Gene list: tbc1d2b
